fluency
Homo sapiens, Harmonizome dataset GeneRIF Biological Term Annotations

Set type: biological term
Association: gene-biological term associations from literature-supported statements describing functions of genes
Measurement: association by literature curation

Genes (11):
DISC1, SNCA, APP, COMT, APOE, NOS3, BDNF, SLC6A4, MAPT, HTR2A, FTO
